Organism: Homo sapiens
Source: Enrichr library TargetScan microRNA 2017
Set type: predicted targets of a microRNA
Resource: http://www.targetscan.org/

Genes (756):
A4GALT, ABCA2, ABLIM2, ACVR1C, ADAM19, ADAMTS17, ADAMTS2, ADAMTSL1, ADAP1, ADCY7, ADD1, ADGRB2, ADGRE2, ADGRG1, ADGRL1, ADM, ADRA2C, AGAP2, AGPAT2, AGPAT4, AKNA, AKT2, ALDH4A1, ALKBH5, ANGEL2,
ANGPTL2, ANKRD23, ANKRD52, ARHGAP1, ARHGAP23, ARHGAP29, ARHGAP35, ARHGAP39, ARHGDIB, ARHGEF16, ARHGEF26, ARHGEF7, ARL1, ARRDC1-AS1, ARSD, ASB1, ASB6, ASIC1, ASPNAT, ATG13, ATG9A, ATOSB, ATP11A, ATP2B2, ATP6V1C1,
ATP8B1, ATXN1, ATXN3, ATXN7, B3GAT1, B3GNT7, B4GALNT1, BAD, BAIAP2, BBS5, BCAS1, BCL2L1, BCL7B, BDH1, BHLHE40, BIRC5, BLOC1S3, BTN3A1, C10orf55, C11orf87, C16orf90, C19orf12, C19orf25, C1orf159, C2orf72,
CA5B, CABP7, CACNA1D, CACNA1I, CACNB3, CALHM1, CAMK2A, CAMK2B, CAMTA2, CAPN15, CARD8, CATIP, CAVIN1, CCBE1, CCDC170, CCDC184, CCDC8, CCM2L, CCN5, CCNL2, CD24, CD300C, CDC25B, CDC25C, CDC42BPG,
CDH23, CDH24, CDK6, CEACAM21, CELF4, CENPP, CEP104, CEP170B, CEP63, CERK, CES3, CFAP410, CFAP418, CFDP1, CGNL1, CHD5, CHMP7, CHRM1, CHRNA4, CHRNB2, CHST14, CLASP1, CLCN6, CLCN7, CLEC4E,
CLPS, CLPTM1L, CNN2, COG3, COL5A1, COL6A1, COL6A2, COL8A2, COMT, CORO1B, COTL1, COX15, COXFA4, CPZ, CREB3L2, CRTC1, CST3, CSTB, CTBP1, CTIF, CTNS, CX3CL1, CXCR3, CYB561D1, CYGB,
CYP20A1, CYP2A6, CYP4F22, CYTH1, CYTH2, DAPK3, DARS2, DBH, DDA1, DEGS2, DGKD, DGKZ, DHX15, DIAPH3, DIRAS1, DISP3, DLGAP3, DLX1, DLX2, DNAAF8, DNAJC11, DNAJC5, DOT1L, DPT, DPYSL4,
ECE2, EDC3, EEF2K, EEIG1, EFNA5, EFNB2, EFTUD2, EHD1, EHD3, EIF1AD, EIF2S2, ELAVL1, ELK3, ELK4, ELOVL6, ENDOV, ENGASE, ENTREP1, ENTREP2, EPHB6, ERCC4, ERGIC2, EXOSC2, EXOSC6, EZH1,
F7, FADD, FAF2, FAM107A, FAM131A, FAM174B, FAM174C, FAM3A, FAM53B, FAM78A, FAM89B, FAN1, FBXL16, FBXL18, FBXL19, FBXL9P, FBXO27, FBXO32, FCRL5, FEZ1, FGD2, FGF17, FGFR1OP2, FHIP1B, FHIP2B,
FLCN, FLRT1, FMN1, FNBP1, FOSL2, FOXK1, FOXP4, FOXQ1, FOXRED2, FOXS1, FRAT1, FRMD8, FSIP1, FTCD, FTH1, FURIN, FUT5, FUT7, G6PD, GAB4, GABBR2, GBP5, GCNT2, GDF11, GGA1,
GHRH, GIPC3, GJD3, GLG1, GLRX5, GNAO1, GNG2, GNG4, GNG7, GNS, GOLGA3, GOLGA6C, GOLGA6L10, GORASP1, GPAA1, GPAT4, GPR88, GPRIN2, GPSM1, GRAMD4, GRID2IP, GRIN2A, GRK2, GSTM3, GZF1,
H1-0, H1-10, H1-7, H6PD, HCAR1, HES2, HES5, HHIPL1, HIC2, HIGD1A, HIPK2, HOMER3, HOXB9, HOXC9, HS3ST3B1, HS6ST1, HSH2D, HTR6, HTT, ICE2, IER2, IGF2, IGF2BP1, IKBKG, IKZF1,
IKZF4, IL17RA, IL1RN, ING5, INPP5E, INPPL1, IPPK, IRAK4, IRGQ, ISL2, ISY1-RAB43, ITGA11, ITPK1, ITSN1, JCAD, KANSL1, KAT5, KBTBD13, KCNC1, KCNC3, KCNK3, KCNK6, KCNN3, KCNT1, KCTD17,
KDM2A, KDM4B, KDM6B, KIAA1671, KIF13B, KIF1A, KIF26A, KLF16, KLF6, KLHDC7A, KLHDC7B, KLHL26, KLHL3, KLHL32, KLLN, KREMEN1, KRT80, KRTAP10-2, KRTAP10-9, KRTAP5-3, KY, LDAF1, LFNG, LHFPL3, LIME1,
LIMK2, LINC02870, LINGO1, LMX1B, LRATD1, LRATD2, LRPAP1, LRRC3, LRRC32, LRRC8A, LRRFIP1, LRRN2, LRSAM1, LRTM2, LTBP2, LUZP1, LY9, LYN, MACF1, MAFG, MAFK, MAGIX, MAN1B1, MAP1B, MAP2K2,
MAP2K7, MAPK8IP3, MAST3, MATN4, MAVS, MEAK7, MECP2, MEF2D, MELTF, METTL2A, METTL2B, MFRP, MGRN1, MLC1, MLLT1, MOB1B, MOB2, MOCS1, MRC2, MRFAP1, MRPL4, MRPL49, MRPS35, MS4A15, MTARC1,
MTCH1, MTDH, MYO16, NACC2, NAIF1, NANOS1, NANOS3, NAP1L4, NAT9, NATD1, NAV1, NBL1, NCOA2, NCOR2, NCS1, NDUFA11, NEDD4L, NFAM1, NFATC1, NFYA, NLRC3, NOC2L, NOL12, NPR1, NRGN,
NSL1, NSMF, NT5DC3, NUP50, OLFML2A, OPA3, ORAI2, OSBPL7, OSGEPL1, OSM, OVOL1, PABPC1L2A, PACS2, PACSIN1, PACSIN2, PAFAH1B1, PAFAH2, PAIP2B, PANX2, PARP10, PARVG, PAX1, PAX2, PCDHA1, PCDHA10,
PCDHA11, PCDHA12, PCDHA13, PCDHA2, PCDHA3, PCDHA4, PCDHA5, PCDHA6, PCDHA7, PCDHA8, PCDHA9, PCDHAC1, PCDHAC2, PCGF3, PDCD1, PDE1A, PDE4DIP, PDE6A, PDGFRB, PDIA6, PDPK1, PECAM1, PGF, PGLS, PGM2L1,
PGP, PGPEP1, PGRMC2, PHETA2, PHRF1, PI4K2A, PIN4, PIP4K2A, PITPNM2, PITPNM3, PITX1, PLA2G6, PLAAT3, PLAGL2, PLD6, PLEKHA7, PLEKHG4B, PLEKHG5, PLIN4, PLXNA1, PLXNA3, PMEPA1, PMF1, PNMA5, POC1A,
POFUT2, POLI, POLR2A, POLR2E, POP4, POR, POTEG, POTEH, POTEM, POU2F1, POU2F2, POU3F1, PPARGC1B, PPM1A, PPM1F, PPP2R1A, PPP2R3A, PRDM12, PRKAR1B, PRKCD, PRODH, PRR29, PRSS36, PRUNE2, PSAPL1,
PSKH1, PTGES, PTGES3, PTK6, PTOV1, PTPN3, PTPN5, PURB, PVR, PWWP2B, RAB11B, RAB11FIP4, RAB36, RAB40C, RAB43, RAI1, RASSF3, RBFA, RBFOX3, RCOR2, REPS2, RER1, RFLNA, RFLNB, RFNG,
RGS6, RHBDF2, RHOBTB2, RHPN1, RIMKLA, RIMS3, RNASEH2C, RNF150, RNF187, RNF216, RNF222, RNF34, RNF44, RNFT2, RPH3A, RPH3AL, RPL27A, RPL36A, RPTOR, RRP1, RRP7A, RTN4RL1, RXRA, S100A7A, SARM1,
SARS1, SCARF2, SCP2, SCRT1, SCRT2, SCUBE1, SDF4, SEC14L3, SEC14L5, SECTM1, SEPTIN1, SEPTIN9, SFTA2, SFTPC, SH2B3, SH3BP2, SH3KBP1, SH3PXD2B, SH3RF3, SH3TC2, SHC2, SHF, SHOX, SIRPB2, SKIDA1,
SLC12A7, SLC17A9, SLC22A20P, SLC22A23, SLC23A1, SLC25A25, SLC26A10P, SLC26A11, SLC27A1, SLC28A2, SLC38A12, SLC38A5, SLC45A3, SLC66A2, SLC6A19, SLC7A5, SLC9A5, SLCO2A1, SLIT1, SMARCD3, SMG9, SMIM12, SNAPC3, SNPH, SNX11,
SNX8, SORBS1, SORT1, SOX11, SPIRE1, SPMAP2, SPOCK2, SPRING1, SRARP, SRL, SRPK1, SRRM3, STAP2, STAU1, STC2, STIMATE, STK10, STON1, STUM, SUSD6, SV2B, SYT11, SYT6, SYTL4, TAS1R1,
TBC1D22A, TBCC, TBX2, TCF3, TCP10L, TECPR2, TENM1, TENT4A, TEPSIN, TERF2, TERT, TEX22, TFDP2, TGIF2, TGOLN2, THAP5, THEM6, TIMM13, TIMM22, TIMP2, TLX2, TMEM119, TMEM120B, TMEM127, TMEM132E-DT,
TMEM164, TMEM184A, TMEM250, TMEM41B, TNFSF12-TNFSF13, TNFSF13, TOMM34, TOR1B, TP53I11, TPCN2, TPRG1L, TRAF1, TRAF6, TRAPPC14, TRAPPC2, TRARG1, TRIM31, TRIM8, TRMU, TRPM6, TRRAP, TSPAN11, TSPAN14, TTC39A, TTYH3,
TULP1, TWF2, UBE2L3, ULK2, UNC93B1, USP2, USP20, UTP15, UTS2B, VASN, VASP, VAX1, VGF, VPS37B, VPS39, VPS53, VSIG8, VWA1, VWA5B1, WIPF3, WNT3A, XIAP, YDJC, ZBTB39, ZBTB40,
ZBTB45, ZBTB46, ZBTB7B, ZBTB7C, ZCCHC24, ZDHHC12, ZFP41, ZFTA, ZIC1, ZKSCAN3, ZMYND19, ZNF197, ZNF213, ZNF286A, ZNF286B, ZNF346, ZNF385A, ZNF469, ZNF581, ZNF585B, ZNF598, ZNF609, ZNF639, ZNF648, ZNF653,
ZNF707, ZNF737, ZNF850, ZSCAN29, ZSWIM1, ZXDC

Set: hsa-miR-3940-3p
